# Supratentorial primitive neuroectodermal tumor

Organism: Homo sapiens
Source: Enrichr library Rare Diseases AutoRIF Gene Lists
Set type: genes associated with a disease
Resource: https://amp.pharm.mssm.edu/geneshot/

Genes (139):
- ABO (ABO, alpha 1-3-N-acetylgalactosaminyltransferase and alpha 1-3-galactosyltransferase)
- AFP (alpha fetoprotein)
- AGA (aspartylglucosaminidase)
- AGL (amylo-alpha-1,6-glucosidase and 4-alpha-glucanotransferase)
- AIDA (axin interactor, dorsalization associated)
- AKT3 (AKT serine/threonine kinase 3)
- APC (APC regulator of Wnt signaling pathway)
- AQP1 (aquaporin 1 (Colton blood group))
- AQP4 (aquaporin 4)
- ASL (argininosuccinate lyase)
- ATM (ATM serine/threonine kinase)
- ATR (ATR checkpoint kinase)
- AXIN1 (axin 1)
- BAD (BCL2 associated agonist of cell death)
- BAX (BCL2 associated X, apoptosis regulator)
- BCL2 (BCL2 apoptosis regulator)
- BCR (BCR activator of RhoGEF and GTPase)
- BTRC (beta-transducin repeat containing E3 ubiquitin protein ligase)
- BUB1 (BUB1 mitotic checkpoint serine/threonine kinase)
- BUB1B (BUB1 mitotic checkpoint serine/threonine kinase B)
- C3 (complement C3)
- C6 (complement C6)
- CA9 (carbonic anhydrase 9)
- CASP3 (caspase 3)
- CASP8 (caspase 8)
- CCNB1 (cyclin B1)
- CCND1 (cyclin D1)
- CCND2 (cyclin D2)
- CD24 (CD24 molecule)
- CD34 (CD34 molecule)
- CD44 (CD44 molecule (IN blood group))
- CD99 (CD99 molecule (Xg blood group))
- CDC20 (cell division cycle 20)
- CDK1 (cyclin dependent kinase 1)
- CDK4 (cyclin dependent kinase 4)
- CDK6 (cyclin dependent kinase 6)
- CDKN1A (cyclin dependent kinase inhibitor 1A)
- CDKN2A (cyclin dependent kinase inhibitor 2A)
- CDKN2B (cyclin dependent kinase inhibitor 2B)
- CDX2 (caudal type homeobox 2)
- CHIA (chitinase acidic)
- CNTF (ciliary neurotrophic factor)
- COL1A2 (collagen type I alpha 2 chain)
- CR2 (complement C3d receptor 2)
- CRX (cone-rod homeobox)
- CTNNB1 (catenin beta 1)
- DDX1 (DEAD-box helicase 1)
- DLC1 (DLC1 Rho GTPase activating protein)
- DMBT1 (deleted in malignant brain tumors 1)
- DNAJC1 (DnaJ heat shock protein family (Hsp40) member C1)
- DONSON (DNA replication fork stabilization factor DONSON)
- EFS (embryonal Fyn-associated substrate)
- EGF (epidermal growth factor)
- EGFR (epidermal growth factor receptor)
- ERBB2 (erb-b2 receptor tyrosine kinase 2)
- ERBB3 (erb-b2 receptor tyrosine kinase 3)
- ERG (ETS transcription factor ERG)
- EWSR1 (EWS RNA binding protein 1)
- FHIT (fragile histidine triad diadenosine triphosphatase)
- FLI1 (Fli-1 proto-oncogene, ETS transcription factor)
- FOXJ1 (forkhead box J1)
- FUS (FUS DNA/RNA binding protein)
- GAN (gigaxonin)
- GATA3 (GATA binding protein 3)
- GFAP (glial fibrillary acidic protein)
- HDC (histidine decarboxylase)
- ID1 (inhibitor of DNA binding 1)
- IDH1 (isocitrate dehydrogenase (NADP(+)) 1)
- IDH2 (isocitrate dehydrogenase (NADP(+)) 2)
- KIT (KIT proto-oncogene, receptor tyrosine kinase)
- LIN28A (lin-28 RNA binding posttranscriptional regulator A)
- MAK (male germ cell associated kinase)
- MAP2 (microtubule associated protein 2)
- MDM2 (MDM2 proto-oncogene)
- MGMT (O-6-methylguanine-DNA methyltransferase)
- MIB1 (MIB E3 ubiquitin protein ligase 1)
- MIP (major intrinsic protein of lens fiber)
- MKI67 (marker of proliferation Ki-67)
- MLH1 (mutL homolog 1)
- MSH2 (mutS homolog 2)
- MYB (MYB proto-oncogene, transcription factor)
- MYC (MYC proto-oncogene, bHLH transcription factor)
- MYCN (MYCN proto-oncogene, bHLH transcription factor)
- NES (nestin)
- NEUROD1 (neuronal differentiation 1)
- NEUROD2 (neuronal differentiation 2)
- NEUROG1 (neurogenin 1)
- NEUROG2 (neurogenin 2)
- NF1 (neurofibromin 1)
- NGF (nerve growth factor)
- NMS (neuromedin S)
- NOTCH1 (notch receptor 1)
- NRG1 (neuregulin 1)
- NSF (N-ethylmaleimide sensitive factor, vesicle fusing ATPase)
- OLIG2 (oligodendrocyte transcription factor 2)
- OSCAR (osteoclast associated Ig-like receptor)
- PAX3 (paired box 3)
- PAX7 (paired box 7)
- PDGFRA (platelet derived growth factor receptor alpha)
- PGP (phosphoglycolate phosphatase)
- PMS2 (PMS1 homolog 2, mismatch repair system component)
- POLE (DNA polymerase epsilon, catalytic subunit)
- POR (cytochrome p450 oxidoreductase)
- PTCH1 (patched 1)
- PTCH2 (patched 2)
- PTEN (phosphatase and tensin homolog)
- RAD51 (RAD51 recombinase)
- RAG2 (recombination activating 2)
- RASGRP3 (RAS guanyl releasing protein 3)
- RASSF1 (Ras association domain family member 1)
- RB1 (RB transcriptional corepressor 1)
- RELA (RELA proto-oncogene, NF-kB subunit)
- SCT (secretin)
- SFRP1 (secreted frizzled related protein 1)
- SHH (sonic hedgehog signaling molecule)
- SLC2A1 (solute carrier family 2 member 1)
- SLITRK1 (SLIT and NTRK like family member 1)
- SLITRK2 (SLIT and NTRK like family member 2)
- SLITRK3 (SLIT and NTRK like family member 3)
- SLITRK4 (SLIT and NTRK like family member 4)
- SLITRK5 (SLIT and NTRK like family member 5)
- SLITRK6 (SLIT and NTRK like family member 6)
- SMARCB1 (SWI/SNF related BAF chromatin remodeling complex subunit B1)
- SNRPN (small nuclear ribonucleoprotein polypeptide N)
- SOX10 (SRY-box transcription factor 10)
- SOX2 (SRY-box transcription factor 2)
- SRI (sorcin)
- SST (somatostatin)
- STAT3 (signal transducer and activator of transcription 3)
- SUFU (SUFU negative regulator of hedgehog signaling)
- TEC (tec protein tyrosine kinase)
- TK1 (thymidine kinase 1)
- TP53 (tumor protein p53)
- TWIST1 (twist family bHLH transcription factor 1)
- VHL (von Hippel-Lindau tumor suppressor)
- VIP (vasoactive intestinal peptide)
- VWF (von Willebrand factor)
- WT1 (WT1 transcription factor)
- ZNF148 (zinc finger protein 148)
